# Increased total iron binding capacity

Organism: Homo sapiens
Source: Human Phenotype Ontology gene annotations

An elevation in the total-iron binding capacity, which measures how much serum iron is bound if an excess of radioactive iron is added. A high TIBC corresponds to a high transferrin concentration. The latent (or free) iron binding capacity is the difference between the TIBC and the measured serum iron, corresponding to the transferrin not bound to iron, i.e., free iron binding capacity.

Genes with this phenotype in their diseases (4):
- SLC30A10 (solute carrier family 30 member 10): cirrhosis - dystonia - polycythemia - hypermanganesemia syndrome (OMIM:613280); Cirrhosis-dystonia-polycythemia-hypermanganesemia syndrome (ORPHA:309854, occasional)
- RACGAP1 (Rac GTPase activating protein 1): Congenital dyserythropoietic anemia type III (ORPHA:98870, frequent)
- KIF23 (kinesin family member 23): Congenital dyserythropoietic anemia type III (ORPHA:98870, frequent)
- ABCD3 (ATP binding cassette subfamily D member 3): congenital bile acid synthesis defect 5 (OMIM:616278, 1/1)

Identifier: HP:0025196
Parent terms: is a Abnormal total iron binding capacity
